# POMGNT1-related  limb-girdle muscular dystrophy R15 ORPHA:206564

Organism: Homo sapiens
Source: Enrichr library Orphanet Augmented 2021
Set type: genes associated with a disease
Resource: http://www.orphadata.org/

Genes (101):
ABL1, ADCY6, AGRN, ANKRD13B, ARHGAP39, ARHGEF17, B4GALT2, B4GAT1, B9D1, BCAR1, CASKIN2, CD276, CDH24, CEP170B, CHID1, CHPF, CNOT12, COL6A1, CUL7, DAG1, DDR1, DLG5, DMPK, DVL1, ERI3,
EXT2, FAM234A, FKBP10, FXR2, GANAB, GIPC1, GNA11, GPC1, GPS1, GPSM1, HACL2, HDLBP, HRAS, HYAL2, HYOU1, IL17RC, IPO13, KLC2, LONP1, LRRC41, LSS, MACROD1, MAN1B1, MAP4, MAST2,
MEGF8, METRN, MMP15, NECAB3, NFE2L1, NLGN2, NOC2L, NOMO1, NR2F6, NRSN2, NT5C3B, P3H4, PACSIN3, PC, PCBP4, PLOD1, PLOD3, PLXNA1, PLXNB1, POFUT1, POMGNT1, POMT2, PPP1R16A, PPP2R1A, PRPF40B,
PSMD3, RAB11FIP5, RBFOX2, RHBDF1, RTKN, RUSF1, SCRIB, SEC61A1, SIX5, SLC33A2, SLC35B2, SLC39A7, SLC4A2, SMYD5, SNTA1, SPATA20, STK25, SUN1, SYDE1, TBC1D16, TMEM198, USP5, VPS37D, WFS1, ZDHHC9,
ZNF205
